Organism: Homo sapiens
Source: Harmonizome dataset JASPAR Predicted Human Transcription Factor Targets 2025
Set type: transcription factor
Association: target gene-transcription factor associations predicted using known transcription factor binding site motifs
Measurement: association by computational motif search

Genes (1012):
TSPY10, SLC39A13-AS1, VAMP7, FYCO1, H3C7, LINC02762, METAP1, RGPD3, DGCR6L, CT45A8, H4C15, ZNF268, WBP11, SLC2A5, LPXN, G0S2, SNX13, TMEM101, KRTAP5-1, ZFP91, ZBTB26, NFE2L3, PSMB8, SLC9A7, DACT3,
DIAPH2, AGAP5, KCNH8, GLO1, XG, BTF3L4, RRP1B, HSF2BP, HSFX1, OR1Q1, SYCP2, SASS6, TRMT13, FAM47E-STBD1, MINDY4, RSBN1, QSOX1, PNMA8C, PILRA, TCEAL9, TEX11, STK33, TP53INP1, SLC24A4, ZNF660,
GK2, AP3M2, GSDMB, KRTAP5-2, IL9R, TCEAL6, GYPE, SLC30A3, SLC25A43, DNAJC5G, RBM15B, NICN1, FAM204A, FPGT-TNNI3K, FKBPL, H3C13, PRR32, MRLN, KRTAP19-5, PPY, RNASEL, DHX38, TTLL2, BRS3, KLRC1,
SLC50A1, OR52R1, CT45A7, CHST2, TCERG1, ZNF146, ZFHX2, APBB1IP, PPAN-P2RY11, NKIRAS2, PROSER3, NDUFAF3, BDNF, UBE2K, PON3, OR6C70, HSPB6, PRPF38B, NEK3, CDC25C, NOL12, CBR4, TXNDC12, TUBA3E, BCL11B,
USP5, BMAL2, ADAM15, FAM135B, PDGFRL, TMIGD3, SHOX, NUF2, BCAP31, ASCL3, STK38, CMTR1, PPP2R3B, USP51, KCNMB3, PCDHB5, TREM1, TARP, S100PBP, LRRC8C, DUS2, REP15, OR8G5, SLC7A11, LOC112694756,
MYPOP, ANXA2R, SEMA7A, DDX39A, GORASP2, ZNF830, EHMT1, PBX4, CFAP45, FAM90A10, FAM90A19, ABCE1, CFDP1, FNIP1, USP32, CMTR2, MED29, SKIC8, PLD3, AKNAD1, RADIL, OR5I1, FEM1C, TAL1, CLCC1,
MRPS33, RCAN3, TSPYL1, FANK1, MMP1, DHX32, GIMAP7, GNL2, FBRSL1, KRTAP11-1, ZFP14, CDHR2, ZNF674, SHBG, AKR1C1, RNF167, ING1, APOBEC3C, SFTPA2, HASPIN, TSPY8, MMAB, SOS1, TSPY4, RNF141,
POLR1D, TNS1, RPP38, ATP13A1, KLHL30, TUBA3C, PHLDB3, SYT13, ARMC5, ZNF223, TSPY9, CD200R1, WDR6, PLGRKT, MIS18A, RAB7A, LAS1L, NOL6, ZNF581, ZNF580, IFRD2, PPM1N, FMO4, MTRFR, IFT80,
DUSP18, USP33, SSX2IP, TUBB, ACAP2, TP53RK, SARAF, GPR4, POLG2, PNMA6F, OPA3, IGSF3, GART, GDNF, BNIPL, TMED7-TICAM2, LY75-CD302, ARL17B, WWOX, OCM, PGK2, DHODH, SEC24C, ISOC1, GP5,
MAPK15, DNAH6, VLDLR, CDK13, MRPL51, CCDC81, SPCS1, TKFC, HSD17B3, PADI3, ABI3BP, AP4S1, SAXO1, RRAGA, PICALM, MYZAP, MMS19, CD27, EIF5AL1, SMIM12, EPHA6, EPHA10, HLA-DQA2, MUC7, IGF1,
KRTAP17-1, SCRN3, GP2, BTN2A1, CCDC154, OR1B1, FGF16, TMPRSS12, ANGPTL5, TRMT10C, NEUROD6, CHRNB3, PTCD1, ATF5, SLCO1B3, TMEM234, KCNAB1, FBXW10, GDF10, UNC80, JADE3, HTATSF1, ATP5MF, ATP5MF-PTCD1, NUDT4B,
LINC02560, CIRSR, SPMIP4, ITGA7, ITGA2B, TSPYL4, GFM2, NSA2, SEC14L3, ERCC3, CIPC, CMC1, DYDC1, RASGEF1B, HSPB3, ZNF654, ATP6V0C, TRNT1, ABHD16A, KLRK1, MTNR1B, CPAMD8, COQ8A, CFAP206, ETDC,
RAD9A, LPCAT2, TSPYL5, YWHAE, MAP6, TTC19, CLDND2, ZNF628, THTPA, HIF3A, MMACHC, NFRKB, RAC2, PLIN5, ATP6V1H, CCIN, LCA5, ZSWIM7, DMKN, LAMTOR5, SEMA4C, EMSY, GCNT2, DAOA, SPTA1,
NAT8, TPD52L3, TMPPE, OR4F29, OR4F21, NOBOX, AGAP9, FCRL6, FCRLB, KBTBD3, ALDH5A1, CRISPLD1, NUP155, DDI2, SSR1, SDE2, OR14C36, TTLL10, OGDH, SEMG2, GLB1, HYLS1, ZP4, PDGFRB, AP4E1,
OR11G2, PTPN4, RGPD5, METTL24, GSTO1, NFXL1, PSTPIP1, PITX3, NRSN1, KRTAP20-1, KRTAP4-3, KRTAP12-2, DDX54, TMEM39A, FNDC3A, VCL, CD68, KIF20B, CA7, GPLD1, GIMAP2, TAS2R8, ATP1B2, RNF103-CHMP3, IFT74,
EHD1, TRIM16, HTR5A, OR4F16, DYRK1B, MTDH, GPR55, MIER3, EDA, SPAG16, DDX47, TMEM91, PCDHB12, MAGEB1, MRPL3, STYK1, FLT3LG, POGLUT1, RANBP1, FAM186B, PDIK1L, ZNF705B, MAPK7, OR52K2, CWF19L2,
CEP85L, PRRC1, ATP5PB, SINHCAF, FAM240B, OPRPN, GARIN1A, SSU72L3, SSU72L5, XRCC2, THYN1, MS4A8, ZBED4, CLPX, TAF5, TFIP11, ACAD8, TOR2A, ANKRD45, YY1, MCC, GGTLC2, ZBTB7C, ILF2, DENND2D,
KLHL18, FANCM, PLD6, ARL6, KRTCAP2, MT2A, ANKRD13C, AGBL4, ANXA5, ETV6, ADH5, DDX28, RNF6, PSIP1, ZNF184, RFK, ZSCAN5A, SPAG17, ELAVL4, RAB4A, UBAP2, PABPC1, KTI12, PROC, OTUD1,
HAT1, PRXL2B, CCDC191, LY6L, CIMIP1, UNC50, XRRA1, HSPA1L, CERKL, TM9SF3, POTEF, ARL6IP1, GGH, COA5, PACS2, RHOXF1, SPCS2, SLC25A30, GATAD1, NR6A1, RNASEH2A, SPEF2, STIM1, LRRC10, UTP14C,
TADA1, PTGES3, KCNMA1, XPC, MFGE8, ALPK1, FBXO39, LGALS3BP, ACBD6, AURKA, ITLN1, GPR42, NFAT5, FAM117A, AGPAT5, CD302, HSD17B10, CSTF1, CD109, SLC25A29, ALDH1A3, TSC2, RNASE3, MANF, CYP27B1,
ATP1A3, DNAJA4, CHD8, GNAL, EIF1, TTLL7, DNASE1, EIF5, SLC39A3, RBM7, FSD1, RSPO3, SPESP1, BCAR3, CFAP74, COL4A6, FSIP2, FFAR3, ZCWPW1, TBP, MIER1, MAP1LC3C, MTMR9, ERVH48-1, CLDN20,
PM20D2, ZNF689, UBE2E2, CLVS1, KIFAP3, PAFAH2, PAF1, APOBEC3B, SCN4B, USP7, ADSS2, UQCC4, DNAI4, DDX59-AS1, FAM236C, BEX5, EFCC1, LYPD4, CFAP69, ZCCHC10, TEKT4, TYSND1, VWA3B, TRIM54, MTPAP,
KDM4D, LAYN, HEG1, TP53BP1, PLAA, GHDC, SUPT20H, FLVCR2, DUSP28, TAF1, TMSB10, NAP1L4, USP17L2, USP17L7, ETS1, EIF3G, DMRTC2, UQCRQ, LRIG3, ERCC6L, MS4A10, KAT2A, FXYD3, TRAF6, ST8SIA4,
TRIB1, ZNF766, TTPAL, DCLRE1A, PIKFYVE, S100A7, CWC15, KIAA2012, UBE2S, CYP2U1, NUDT6, SLC25A48, ADTRP, IAH1, CYB5R5, SLC22A11, PTPRU, PCDHB11, SERTAD3, PRPS1L1, MRPL37, NBPF6, DYSF, ABCC10, VN1R1,
LRRC75A, RAG1, CFAP298, EEF1AKMT4-ECE2, C1QTNF12, SCAND3, CCDC192, CFAP298-TCP10L, TMT1B, AFG2A, MAP2K5-DT, SMIM32, SPMAP2, SPESP1-NOX5, CHMP5, ENTPD6, LRIF1, RAB33B, LSM8, NCR1, FANCI, CHCHD5, NTN3, GSTA1, ANKRD55,
TRAK1, MYCBP2, TUG1, ANKRD20A1, ISL1, ANP32D, SUCNR1, SMR3A, SSR3, CDH15, FAM193B, SPINK9, WDR49, TLL1, UGT2B15, EDF1, UBE3D, FAM8A1, ARHGAP23, LDLR, ATP6V0A1, RABGAP1, MORC2, NEK4, MRPS21,
SERPIND1, FCN1, FAM47B, SLC27A4, EXOSC7, ARHGEF6, CROCC2, SLC7A3, MT1G, TIMM10B, TFAM, CETP, LRRC30, CHIA, DPH6, NRGN, MMADHC, SPARC, AMPD1, ADAMTS13, DHRS2, CNDP2, EXOC2, CFAP57, CLVS2,
TRIM49D2, CHRNB1, BMP4, COLQ, MUC21, NPIPA8, GLIS2, OR1L8, HERPUD2, RGL4, OTUD6A, SPRR1B, PECAM1, KIAA0408, CHGA, SLC16A9, PDE7B, ZNF75A, WTAP, BLK, ZNF814, DEGS1, SOX10, PRODH2, LNX1,
BTK, SLC46A3, ACTG1, ZBTB6, CARD16, MMS22L, GGCX, CFHR3, TIPARP, P2RY4, OR6T1, BCAP29, RPL36A, CHORDC1, GAPVD1, MLPH, SLC25A15, CLDN1, ESM1, CSDE1, RBMX2, HLA-DRA, MTMR7, IL9, ZNF22,
PRR19, SOCS4, ARFIP2, FASLG, PDPK1, GIPR, SPEM1, CLDN16, GPX7, H3-5, CASTOR2, GUCY1B1, CATSPERE, CPLANE2, TBC1D3I, LIAT1, SCYGR8, NPHS1, LRRC14B, AKT2, SRSF4, PPM1G, LYAR, DDIT3, C8G,
EDN2, ATOX1, TCFL5, FBXW5, MBTPS1, ZNF550, ZBTB49, SLC6A1, ZNF652, TEAD1, HDGFL1, ASH1L, LRRFIP1, MSTO1, SETD2, KIF27, FAM217B, H2AC25, H2BC26, EZR, RHEB, PRDM10, ASPA, FFAR4, ARFGAP2,
HS2ST1, SELENOF, SYT5, NXNL2, CLIC1, CHN1, ZNF296, SAR1B, ATAD3A, RNF135, KIF22, AURKAIP1, HAUS1, DDIT4L, LRRC3C, MSH5, SEC63, LCE3A, PDE4A, ATP5F1A, RIIAD1, WDR11, NCOA5, PNO1, LRP3,
FBXO48, DDX25, CDK20, TMED5, PHGDH, HSPA13, LAPTM4A, IBA57, AKIRIN2, SLC25A53, IMPACT, CELA2B, PUS3, GLMN, ANXA6, DCAF15, ZFP30, FLOT1, CENPU, STK31, ATOH1, S100A2, EIF4G2, ATG14, SLC25A40,
KPNB1, RHOQ, NKAPL, NOTO, UCK1, SLC4A10, MBD4, STXBP6, DOK3, ATG5, MDC1, FHIP1B, DNAAF10, MIURF, CHCHD4, EPOR, MORN4, FBXL22, SEC14L4, TMBIM4, CHURC1, PRAF2, SH3BGRL, CTAGE1, FBRS,
TMED10, SLC38A4, MYO9A, GORASP1, WRAP53, BRF2, DAXX, HMGN5, RBM15, CYB5R3, MYT1L, LENG1, OVOL2, CHURC1-FNTB, TMEM43, CFAP20DC, H2BW2, IFT70A, NKAIN1, PYY, ACACA, ERVV-1, NAPEPLD, SLC35F4, SOS2,
TAGLN3, TADA2A, PLRG1, MAGEA2B, TFAP2B, NCR3LG1, TAF2, TBC1D25, MTG2, CD82, REEP2, MAGEA12, ADAM23, CKAP2L, SLC25A24, ADCYAP1, SEC24A, SHISA5, F7, TGFB2, NAGS, PGAP1, LITAF, FABP6, MUSK,
EPHX3, RPLP0, PNMA1, TNKS, SON, FUCA2, LMAN1, GOT1L1, AGTRAP, VCX2, ZNF284, SNRPA, WSCD1, TLE4, SLC25A11, POLR2D, VCX3A, CSTF2T, CSAG1, TMPRSS3, SYNGAP1, ITGAV, PSMB9, DHX29, DCC,
CDIP1, GSTA2, HERC4, TAS2R50, CASP12, NLRC3, ZSCAN2, ARIH1, ZNF672, TIMP4, JUN, GSK3B, TESK2, ZBED2, RNF149, POLK, PGM2L1, DHX33, POC5, RABL2B, MAGEA3, PTMA, UCP2, RAB43, REG4,
CDK7, NINL, OAT, IWS1, LENG8, DNAL1, NCAPD2, ELOVL3, SEMA4B, CADM1, CACHD1, RAMACL, H2BC4, CCDC70, OR2C1, BCL6, SLN, PSMD12, TRMT44, ALDH1B1, MAT1A, GLRX5, OCRL, CCL24, CUX2,
FICD, EID2B, AZIN2, ANKRD37, ANKRD36C, ARL6IP6, SYTL5, CLCNKB, CYGB, POLR1B, KRTAP4-1, SLC10A2, NCK2, FNDC3B, ETV1, SP8, TAS2R19, B3GNT7, NISCH, SYNGR3, CEPT1, TGIF2LX, ECSIT, EIF2AK3, IL6,
TLR8, CP, TMEM119, UBE2E3, CDKL5, ZSCAN30, GTF2B, TECR, RBL1, RSBN1L, ANKRD36B, OPN1MW3

Gene set: MYB
v-myb avian myeloblastosis viral oncogene homolog. This gene encodes a transcription factor that is a member of the MYB family of transcription factor genes. The protein contains three domains, an N-terminal DNA-binding domain, a central transcriptional activation domain and a C-terminal domain involved in transcriptional repression. This protein plays an essential role in the regulation of hematopoiesis and may play a role in tumorigenesis. Alternative splicing results in multiple transcript variants. [provided by RefSeq, Jun 2009] (NCBI Entrez Gene Database, 4602)
Link: https://ncbi.nlm.nih.gov/gene/4602
